# PLCG2

Organism: Homo sapiens
Source: Harmonizome dataset Hub Proteins Protein-Protein Interactions
Set type: hub protein
Association: protein-hub protein associations from aggregated protein-protein interaction data
Measurement: association by data aggregation

phospholipase C, gamma 2 (phosphatidylinositol-specific). The protein encoded by this gene is a transmembrane signaling enzyme that catalyzes the conversion of 1-phosphatidyl-1D-myo-inositol 4,5-bisphosphate to 1D-myo-inositol 1,4,5-trisphosphate (IP3) and diacylglycerol (DAG) using calcium as a cofactor. IP3 and DAG are second messenger molecules important for transmitting signals from growth factor receptors and immune system receptors across the cell membrane. Mutations in this gene have been found in autoinflammation, antibody deficiency, and immune dysregulation syndrome and familial cold autoinflammatory syndrome 3. [provided by RefSeq, Mar 2014] (NCBI Entrez Gene Database, 5336)

Genes (111):
- BACH2 (BACH transcriptional regulator 2)
- BLK (BLK proto-oncogene, Src family tyrosine kinase)
- BLNK (B cell linker)
- BTK (Bruton tyrosine kinase)
- CAP1 (cyclase associated actin cytoskeleton regulatory protein 1)
- CBLB (Cbl proto-oncogene B)
- CD19 (CD19 molecule)
- CHP1 (calcineurin like EF-hand protein 1)
- CHP2 (calcineurin like EF-hand protein 2)
- CRYAB (crystallin alpha B)
- CTTN (cortactin)
- DAPP1 (dual adaptor of phosphotyrosine and 3-phosphoinositides 1)
- DVL2 (dishevelled segment polarity protein 2)
- DYNLT1 (dynein light chain Tctex-type 1)
- EGFR (epidermal growth factor receptor)
- EPB41L2 (erythrocyte membrane protein band 4.1 like 2)
- EPOR (erythropoietin receptor)
- ERBB2 (erb-b2 receptor tyrosine kinase 2)
- ERBB3 (erb-b2 receptor tyrosine kinase 3)
- ERBB4 (erb-b2 receptor tyrosine kinase 4)
- ERRFI1 (ERBB receptor feedback inhibitor 1)
- FCER1G (Fc epsilon receptor Ig)
- FHL2 (four and a half LIM domains 2)
- FLNA (filamin A)
- FLT1 (fms related receptor tyrosine kinase 1)
- FN1 (fibronectin 1)
- FYN (FYN proto-oncogene, Src family tyrosine kinase)
- GAB1 (GRB2 associated binding protein 1)
- GAB2 (GRB2 associated binding protein 2)
- GRB2 (growth factor receptor bound protein 2)
- GSN (gelsolin)
- HAX1 (HCLS1 associated protein X-1)
- HCK (HCK proto-oncogene, Src family tyrosine kinase)
- HCST (hematopoietic cell signal transducer)
- ICAM1 (intercellular adhesion molecule 1)
- IGF1R (insulin like growth factor 1 receptor)
- IGH (immunoglobulin heavy locus)
- INPP5D (inositol polyphosphate-5-phosphatase D)
- ITK (IL2 inducible T cell kinase)
- JAK1 (Janus kinase 1)
- JAK2 (Janus kinase 2)
- KDR (kinase insert domain receptor)
- KHDRBS1 (KH RNA binding domain containing, signal transduction associated 1)
- LAT (linker for activation of T cells)
- LAT2 (linker for activation of T cells family member 2)
- LCK (LCK proto-oncogene, Src family tyrosine kinase)
- LCP2 (lymphocyte cytosolic protein 2)
- LIME1 (Lck interacting transmembrane adaptor 1)
- LYN (LYN proto-oncogene, Src family tyrosine kinase)
- MAPT (microtubule associated protein tau)
- MED28 (mediator complex subunit 28)
- MERTK (MER proto-oncogene, tyrosine kinase)
- NBR1 (NBR1 autophagy cargo receptor)
- NDC80 (NDC80 kinetochore complex component)
- NOS3 (nitric oxide synthase 3)
- NPM1 (nucleophosmin 1)
- PDCD6IP (programmed cell death 6 interacting protein)
- PDGFRA (platelet derived growth factor receptor alpha)
- PDGFRB (platelet derived growth factor receptor beta)
- PHC2 (polyhomeotic homolog 2)
- PIK3R1 (phosphoinositide-3-kinase regulatory subunit 1)
- PLA2G10 (phospholipase A2 group X)
- PLA2G12A (phospholipase A2 group XIIA)
- PLA2G12B (phospholipase A2 group XIIB)
- PLA2G1B (phospholipase A2 group IB)
- PLA2G2A (phospholipase A2 group IIA)
- PLA2G2C (phospholipase A2 group IIC)
- PLA2G2D (phospholipase A2 group IID)
- PLA2G2E (phospholipase A2 group IIE)
- PLA2G2F (phospholipase A2 group IIF)
- PLA2G3 (phospholipase A2 group III)
- PLA2G4A (phospholipase A2 group IVA)
- PLA2G4B (phospholipase A2 group IVB)
- PLA2G4E (phospholipase A2 group IVE)
- PLA2G5 (phospholipase A2 group V)
- PLA2G6 (phospholipase A2 group VI)
- PLCG1 (phospholipase C gamma 1)
- PLCG2 (phospholipase C gamma 2)
- PLXNB1 (plexin B1)
- PPP3CA (protein phosphatase 3 catalytic subunit alpha)
- PPP3CB (protein phosphatase 3 catalytic subunit beta)
- PPP3CC (protein phosphatase 3 catalytic subunit gamma)
- PPP3R1 (protein phosphatase 3 regulatory subunit B, alpha)
- PPP3R2 (protein phosphatase 3 regulatory subunit B, beta)
- PRKCA (protein kinase C alpha)
- PRKCB (protein kinase C beta)
- PRKCG (protein kinase C gamma)
- PRKD1 (protein kinase D1)
- PTPN11 (protein tyrosine phosphatase non-receptor type 11)
- REPS1 (RALBP1 associated Eps domain containing 1)
- SH2D2A (SH2 domain containing 2A)
- SH3BP2 (SH3 domain binding protein 2)
- SH3KBP1 (SH3 domain containing kinase binding protein 1)
- SHC1 (SHC adaptor protein 1)
- SOS2 (SOS Ras/Rho guanine nucleotide exchange factor 2)
- SPRY2 (sprouty RTK signaling antagonist 2)
- SPTBN1 (spectrin beta, non-erythrocytic 1)
- SRC (SRC proto-oncogene, non-receptor tyrosine kinase)
- SYK (spleen associated tyrosine kinase)
- TEC (tec protein tyrosine kinase)
- TMED9 (transmembrane p24 trafficking protein 9)
- TOX4 (TOX high mobility group box family member 4)
- TRB (T cell receptor beta locus)
- TRIM27 (tripartite motif containing 27)
- UCK1 (uridine-cytidine kinase 1)
- VAV1 (vav guanine nucleotide exchange factor 1)
- VAV2 (vav guanine nucleotide exchange factor 2)
- VAV3 (vav guanine nucleotide exchange factor 3)
- WAS (WASP actin nucleation promoting factor)
- ZBTB7B (zinc finger and BTB domain containing 7B)
- ZNF512B (zinc finger protein 512B)

Link: http://www.ncbi.nlm.nih.gov/gene/5336
